# PMC6349702 F2

Organism: Homo sapiens
Source: Enrichr library PFOCR Pathways 2023
Set type: genes read from a pathway figure of a published paper
Resource: https://pfocr.wikipathways.org/

Genes (36):
- GSTP-PS
- STK24 (serine/threonine kinase 24)
- RALB (RAS like proto-oncogene B)
- UBA1 (ubiquitin like modifier activating enzyme 1)
- NAPA (NSF attachment protein alpha)
- MTPN (myotrophin)
- MAPRE2 (microtubule associated protein RP/EB family member 2)
- RAB13 (RAB13, member RAS oncogene family)
- SELP (selectin P)
- POLM (DNA polymerase mu)
- PPIA (peptidylprolyl isomerase A)
- GSTP1 (glutathione S-transferase pi 1)
- APP (amyloid beta precursor protein)
- TPM4 (tropomyosin 4)
- DCD (dermcidin)
- CLC (Charcot-Leyden crystal galectin)
- MGLL (monoglyceride lipase)
- MDH2 (malate dehydrogenase 2)
- GSTO1 (glutathione S-transferase omega 1)
- RHOA (ras homolog family member A)
- STOM (stomatin)
- SEPTIN2 (septin 2)
- YWHAQ (tyrosine 3-monooxygenase/tryptophan 5-monooxygenase activation protein theta)
- PNP2
- HPSE (heparanase)
- GSTP2
- RAN (RAN, member RAS oncogene family)
- MPP1 (MAGUK p55 scaffold protein 1)
- SRC (SRC proto-oncogene, non-receptor tyrosine kinase)
- YWHAQ-PS3
- NEXN (nexilin F-actin binding protein)
- PNP (purine nucleoside phosphorylase)
- PF4 (platelet factor 4)
- PLEK (pleckstrin)
- IDH2 (isocitrate dehydrogenase (NADP(+)) 2)
- THBS1 (thrombospondin 1)

Study: PMC6349702
